Organism: Sus scrofa
Source: Gene Ontology annotations
Aspect: biological process
Evidence codes: IEA electronic annotation

Genes annotated directly: involved in, IEA (4):
EPG5 SLC25A32 SLC25A33 SLC25A36

Further genes annotated to more specific terms (34):
ANKH, SHOC2, SLC25A24, SLC35B2, SLC25A17, PANX1, TRPV4, SLC25A31, SLC25A23, ABCC5, SLC25A41, LRRC8B, SLC25A51, LRRC8A, SLC25A47, SLC25A42, SLC25A4, CALHM3, SLC35B1, SLC25A53, LRRC8E, CALHM4, SLC25A5, CALHM6, SLC17A9,
ABCC11, P2RX7, CALHM2, CALHM5, ABCC1, LRRC8C, SLC25A6, CALHM1, ABCC6

GO term: nucleotide transport
The directed movement of a nucleotide, any compound consisting of a nucleoside that is esterified with (ortho)phosphate, into, out of or within a cell.
Identifier: GO:0006862
Parent terms: is a organophosphate ester transport; is a nucleobase-containing compound transport
Child terms with annotated genes: pyrimidine nucleotide transport (2); purine nucleotide transport (33); FAD transport (2); cyclic nucleotide transport (7); nucleotide transmembrane transport (21)
